# PMC4196925-pone.0109760.s005.xlsx-Supp Table 1 Genes In Immune mo-SMAD3 Mod SMAD3

Organism: Homo sapiens
Source: Enrichr library Rummagene transcription factors
Set type: gene sets mined from supplementary tables of open-access papers
Resource: https://rummagene.com/

Genes (91):
RTN4IP1, NOC3L, TCF3, EIF2AK3, SNX29, SHMT2, DYRK4, TRAF5, FAABTP, DEXI, QSOX2, SLC37A1, ZBTB10, ZMIZ2, EFCAB3, ZBTB24, CAMK2D, SAV1, SIMC1, TIMELESS, EDEM1, SCMH1, SIPA1L3, PHTF2, BIRC3,
ITPR1, RIMKLB, QRSL1, SNX29P2, USP45, RRAGB, TMEM38B, DCK, TMEM134, ZNF395, RHBDD1, DDR1, STRBP, APPL1, GGA2, NUP88, RFX5, RPAIN, MTHFD1, FAM3C, KBTBD8, PAOX, DMXL1, MCCC2, INO80,
CHML, MALT1, NEK8, ACSS1, ZBED5, ADARB1, GNB5, PAIP2B, PIK3C2B, HPS4, KDM2B, PAN2, NFX1, KDM4C, AMER1, UCKL1, PHLPP2, CCDC6, HEATR6, MYO1C, ST6GAL1, SMAD3, DNAJC10, NFATC1, CYP2U1,
GABBR1, PNPLA7, SLC35F2, UBE2O, CHD1L, CCNB1IP1, USP12, RABEP1, DDI2, IQCB1, NDUFAF6, ASB14, SNX25, AIDA, AGPAT5, HYCC1

Study: PMC4196925
